# JDP2 (Jun dimerization protein 2)

Organism: Homo sapiens
Source: ChEA3 tissue library, skin
Content: genes co-expressed with the factor in samples of this tissue

Co-expressed genes (300):
MXRA8, ADGRA2, MRC2, IGFBP4, STC2, LOXL1, TWIST2, MYL9, TRIM8, CD248, CEMIP, NFATC4, VASN, ADGRD1, EFEMP2, ADAM33, COL16A1, FBLN2, PODN, PDLIM7, EHD2, TMEM119, SCARF2, LIMS2, CTIF,
NUMBL, CSF1, MRGPRF, COL1A1, COL6A2, ELN, CNTNAP1, COL6A1, LBH, TFE3, ZYX, RCN3, CREB3L1, MTSS2, FBLN5, ADAMTS2, CERCAM, GAS6, ZBTB47, C1RL, SVEP1, CYB5R3, GLIS2, EMILIN1, A4GALT,
NFASC, COL12A1, GGTLC4P, GJD3, SOD3, PTK7, ISLR, LMCD1, LMOD1, THY1, PCOLCE, HSPB7, TGFB1I1, C1R, FAM20C, CD151, PIP5K1C, DMPK, SORBS3, LAMB2, MAN2B2, ENG, PDGFRB, SERPINH1, SLC39A13,
CLIP3, SPEG, FMOD, CDC42EP5, PODNL1, ADRA2A, TP53I11, PRRX2, EVA1B, MYO1C, NUCB1, PXDC1, RECK, FBLN1, THBS2, LRP1, CUEDC1, ERGIC1, EGFL6, AC234582.2, ADM, SLIT3, SLC16A3, CPZ, ST6GALNAC6,
RP11-114M1.3, PTGIS, HSPG2, LTBP2, CACNA1C, CXCL6, MXRA7, MMP2, MLLT1, ADM2, ARHGEF25, MEGF6, TNFRSF1A, HIC1, ECE1, COL1A2, TNS2, RRAS, ZNF358, ZCCHC24, PLPP3, RARRES2, PEA15, COL8A1, OSBPL5,
SYDE1, NATD1, NFIX, FADS3, SLC1A7, LOX, FKBP10, POFUT2, ZBTB4, COL8A2, ALDH1L2, VSIR, ABL1, B3GNT9, RAB3IL1, IL1R1, COL5A1, RTL8C, BRI3, RIPOR3, PEDS1-UBE2V1, SIX5, OR1J4, ZDHHC1, OAF,
HSPB6, PLPPR2, COPZ2, ADRA1B, TNFSF12, CLIP2, SSC5D, ALPK2, ZNF865, NHERF2, AP2A1, ZFAND3, PDLIM2, KANK2, NTN1, TGFB1, UBXN6, MN1, PTX3, TRIOBP, ALDH3B1, NDST1, SRC, ARSA, CCN1,
BGN, LRP10, CCDC102A, TSPAN4, CDC42EP1, TMEM184B, QSOX1, ZDHHC8, ATP6V0CP3, TLE5, CAVIN1, ROR2, CTDSP2, SDF4, PNPLA2, TMEM47, RIN3, GREM2, CCDC92, CDIPT, TNRC18, CDH11, RAB11B, CLEC11A, SCAMP4,
CRLF1, BMP1, FKBP9, PXDN, PALM2AKAP2, PACS1, NID2, SECTM1, TAGLN, EVI5L, KIRREL1, SHISA4, AEBP1, CCDC80, RAB11FIP5, MMP14, DOK1, OSMR, ITGA11, CD99, MGAT1, BIN1, PARVA, PNMA8B, PLOD1,
LAMA4, CTDSP1, ARHGEF2, CEBPB, MASP1, GNAI2, TTC7A, CNN1, SELENOM, TNC, TMEM240, TEAD3, RNH1, SNX18, RP11-958N24.1, ACVRL1, CAMTA2, FHL3, PLBD2, C1S, GREM1, PF4V1, P4HB, BCL9L, GRK5,
PTH1R, SRPX, CAVIN3, TPM2, FNDC1, CHPF2, GNA11, IGFBP3, ADAMTS10, SLC38A10, TWIST1, GNA12, LMF2, IRAG1, COLEC12, GRINA, PLXND1, EPN1, RFLNA, MXD4, DKK3, HHIPL1, EPAS1, AC093724.2, MEIS3,
ASS1, ANXA11, PPP1R14A, MFRP, MGLL, HDAC7, GGT5, SLC2A10, NID1, RUSC2, SCYL1, FBN2, IDUA, JPH2, RP11-1212A22.1, IRS1, DAAM2, CHPF, PALM, LAMP1, RRBP1, FLNC, COL5A3, OLFML3, CITED2
